Organism: Mus musculus
Source: miEAA, GO Annotations indirect mature

microRNAs (1):
- mmu-let-7b-5p

microRNA set: regulation of sequestering of calcium ion (GO:0051282)
